Organism: Homo sapiens
Source: ChEA3 tissue library, hematopoietic
Content: genes co-expressed with the factor in samples of this tissue

Co-expressed genes (300):
ETF1P3 MLECP1 RP11-151H2.1 AMBN RP11-348H3.2 MYBPC2 TAS2R64P ATP5PBP4 HYLS1 TCF12 BNIP3P41 DAB2 UGCG TCF4 RP1-154J13.2 GPR180 NAP1L4P3 MTERF3 CHODL RP11-445O16.2 TPM3P9 FHIP2A PFKFB2 RCL1 TBC1D30
ERMARD UPF3A SNX18P9 ENAM MON1B POLG RP13-104F24.1 RP11-777F6.3 AC068491.3 RPE CD2AP IL3RA ACTG1P17 ZEB2 RP13-580B18.2 CTD-2302E22.1 CASTOR3P ADAMTS19 NMNAT2 CCDC88A RP11-927P21.5 OCLM CDC40 PHF21B CNTFR
MAB21L1 TRIM67 PHYHIPL TH TFAP2B CHGA NEFL INA MARCHF11 FCRLA STMN2 SHC3 TAGLN3 HRH3 SLC18A3 CDK5R2 RP11-349G13.1 TSPY13P PRPH EIF4A2P1 NSG2 NRCAM SNAP91 FAM163B TLX2
L1CAM CH17-140K24.5 PHOX2A CPLX2 PCDHA8 HMX1 CELF3 NEFM VGF TIFAB MYCN RPL23AP23 HAND2 MAB21L2 RGS5 GRIA2 SNRPD2P1 MAP2 IKZF5 SRRM3 MTCL3 FABP6 IGKJ1 JCHAIN RP11-689J19.1
DDC GNAO1 PHOX2B TBX3 VIP FAM167A MAP10 RHOU ELAVL4 TLR9 RP11-401F2.2 SCRT2 DQX1 SLITRK6 IGSF9B AP000705.8 HS6ST3 PLPPR5 TPBGL TUB SCG2 SYN2 C11orf16 RP11-295P9.2 PCDHB6
INSM2 SLC6A15 RIMS4 TASOR IFT46 LGR5 ST8SIA2 KIF5C NR2E3 AC009336.19 NACAD GAP43 HOXD9 CHST8 CCDC112 RP11-184B22.2 KCNC1 FAIM2 SOX5 SYNPO2 PDF ATP1A3 RP11-927P21.4 XKR7 PCDHB4
DPYSL4 SNAP25 FMN1 CEND1 HOXC5 ATG101 MEX3A CLVS2 ADAMTS9 HOXD4 SFRP1 SCGN UNC5B PDZD4 GRIN1 NKAIN1 CACNG7 PTPN9 PRSS12 RIMBP2 RP11-87C12.2 KIF21A SCRT1 SEL1L3 C14orf132
CCSAP ZNF589 TPM3P6 RP11-293D9.2 KIF26B AC012066.1 CNTN2 CAMSAP2 RTL5 PCDHA12 TBX2 HOXC8 MEMO1P3 PCDHGC3 AC073464.11 FAM32BP ZNF573 HOXC4 ODAM STK11IP CHRM2 FEV AC009014.3 RBFOX2 PCDHGA9
RP11-359M6.2 IGLJ2 PCDHA11 GPR50 RP11-656G20.1 DOK4 ANK2 NEK4 SMYD4 CHRNB2 C16orf86 GAL3ST3 FRYL UCHL1 JPH4 PFN2 MYCL ACTL6B MTUS1 RP11-415I12.2 PDIA2 FAM168B TUBB2B HR KLHL13
PCDHAC2 CRMP1 INSRR ADAM23 OR5AO1P PNOC MLLT11 TMEM198 OLFM2 IRF8 PLPPR4 GPRIN1 PCDHA2 DPT TCEAL7 HOXD8 ASCL1 AC007386.3 CEP120 CCND1 PANK3 CHD9 B4GALNT1 RET CTC-512J14.7
CNTN1 IGFBPL1 RP13-104F24.3 CXCR5 CBLN1 UQCC4 RBM27 LRRC4B DYRK3 NPM1P2 CRABP2 PTPN2 PCED1B MARK1 VAX2 ARIH2 TMEM35A PROC SYT4 UNC5C GULP1 ELAVL3 HMGB1P21 DAB2IP ARPC4-TTLL3
CEP162 PTN FMNL3 FAM222A PCDHGA8 ST13P16 EML5 SCG5 ZMAT3 TMEM151B RP11-478C6.6 TMEM178B POPDC3 SLC7A2 LILRA4 TBX20 ARHGAP24 MCOLN2 MAP1B DCX P3H2 RP11-745A24.2 LRRTM1 RAI2 CHTOP

Transcription factor: CUX2 (cut like homeobox 2)
